# Splenic infarction

Organism: Homo sapiens
Source: Human Phenotype Ontology gene annotations

Ischemia and necrosis of part or all of the spleen resulting from compromise of blood supply resulting from arterial or venous occlusion.

Genes with this phenotype in their diseases (8):
- BCL11A (BCL11 transcription factor A): Hereditary persistence of fetal hemoglobin-sickle cell disease syndrome (ORPHA:251380, occasional)
- GBA1 (glucosylceramidase beta 1): Gaucher disease type 1 (ORPHA:77259, occasional)
- HBG2 (hemoglobin subunit gamma 2): Hereditary persistence of fetal hemoglobin-sickle cell disease syndrome (ORPHA:251380, occasional)
- SCARB2 (scavenger receptor class B member 2): Gaucher disease type 1 (ORPHA:77259, occasional)
- KLF1 (KLF transcription factor 1): Hereditary persistence of fetal hemoglobin-sickle cell disease syndrome (ORPHA:251380, occasional)
- HBG1 (hemoglobin subunit gamma 1): Hereditary persistence of fetal hemoglobin-sickle cell disease syndrome (ORPHA:251380, occasional)
- F8 (coagulation factor VIII): X-Linked Thrombophilia due to Factor VIII Defect (OMIM:301071, 1/1)
- HBB (hemoglobin subunit beta): Sickle cell anemia (ORPHA:232, occasional); sickle cell disease (OMIM:603903); Hereditary persistence of fetal hemoglobin-sickle cell disease syndrome (ORPHA:251380, occasional)

Identifier: HP:0034336
Synonyms: Spleen infarct; Spleen infarction; Splenic infarct
Parent terms: is a Abnormal spleen morphology
